Organism: Drosophila melanogaster
Source: FlyEnrichr library GO Biological Process 2018
Set type: genes annotated to a Gene Ontology biological process

Genes (10):
- CSN4 (COP9 signalosome subunit 4)
- CSN6 (COP9 signalosome subunit 6)
- Den1 (Deneddylase 1)
- CSN3 (COP9 signalosome subunit 3)
- CSN8 (COP9 signalosome subunit 8)
- alien (alien)
- CSN1a (COP9 signalosome subunit 1a)
- CSN7 (COP9 signalosome subunit 7)
- CSN5 (COP9 signalosome subunit 5)
- CSN1b (COP9 signalosome subunit 1b)

Gene set: protein deneddylation (GO:0000338)
